chemical compound accumulation: increased (manganese atom)
Saccharomyces cerevisiae S288C, Saccharomyces Genome Database phenotype annotations

Parent terms: is a chemical compound accumulation: increased

Genes whose perturbation gives this phenotype (1):
- MTM1 (Mtm1p): null, classical genetics, dramatic increase in cellular manganese levels relative to wt; partially reduced by treatment with z PMID:33872833
